# Hyperglycemia

Organism: Homo sapiens
Source: miEAA, MNDR precursor

microRNAs (549):
hsa-let-7a-1, hsa-let-7a-2, hsa-let-7a-3, hsa-let-7b, hsa-let-7c, hsa-let-7d, hsa-let-7e, hsa-let-7f-1, hsa-let-7f-2, hsa-let-7g, hsa-let-7i, hsa-mir-1-1, hsa-mir-1-2, hsa-mir-100, hsa-mir-101-1, hsa-mir-101-2, hsa-mir-103a-1, hsa-mir-103a-2, hsa-mir-103b-1, hsa-mir-103b-2, hsa-mir-105-1, hsa-mir-105-2, hsa-mir-106a, hsa-mir-106b, hsa-mir-107,
hsa-mir-10a, hsa-mir-10b, hsa-mir-1179, hsa-mir-1180, hsa-mir-1181, hsa-mir-1183, hsa-mir-1184-1, hsa-mir-1202, hsa-mir-1207, hsa-mir-122, hsa-mir-1224, hsa-mir-1227, hsa-mir-1228, hsa-mir-1229, hsa-mir-1231, hsa-mir-1233-1, hsa-mir-1233-2, hsa-mir-1234, hsa-mir-1236, hsa-mir-124-1, hsa-mir-124-2, hsa-mir-124-3, hsa-mir-1245a, hsa-mir-1245b, hsa-mir-1246,
hsa-mir-1247, hsa-mir-1249, hsa-mir-1256, hsa-mir-1258, hsa-mir-125a, hsa-mir-125b-1, hsa-mir-125b-2, hsa-mir-126, hsa-mir-1260a, hsa-mir-1266, hsa-mir-127, hsa-mir-1271, hsa-mir-1273c, hsa-mir-1275, hsa-mir-128-1, hsa-mir-128-2, hsa-mir-1285-1, hsa-mir-1285-2, hsa-mir-1286, hsa-mir-1287, hsa-mir-129-1, hsa-mir-129-2, hsa-mir-1290, hsa-mir-1293, hsa-mir-1296,
hsa-mir-1297, hsa-mir-1299, hsa-mir-1301, hsa-mir-1302-1, hsa-mir-1302-2, hsa-mir-1302-3, hsa-mir-1302-4, hsa-mir-1302-5, hsa-mir-1302-6, hsa-mir-1302-7, hsa-mir-1302-8, hsa-mir-1303, hsa-mir-1305, hsa-mir-130a, hsa-mir-130b, hsa-mir-132, hsa-mir-1322, hsa-mir-1323, hsa-mir-133a-1, hsa-mir-133a-2, hsa-mir-133b, hsa-mir-134, hsa-mir-135a-1, hsa-mir-135a-2, hsa-mir-135b,
hsa-mir-136, hsa-mir-138-1, hsa-mir-138-2, hsa-mir-139, hsa-mir-140, hsa-mir-141, hsa-mir-142, hsa-mir-143, hsa-mir-144, hsa-mir-145, hsa-mir-1469, hsa-mir-146a, hsa-mir-146b, hsa-mir-1471, hsa-mir-147a, hsa-mir-147b, hsa-mir-148a, hsa-mir-148b, hsa-mir-149, hsa-mir-150, hsa-mir-151a, hsa-mir-151b, hsa-mir-152, hsa-mir-153-1, hsa-mir-153-2,
hsa-mir-154, hsa-mir-155, hsa-mir-15a, hsa-mir-15b, hsa-mir-16-1, hsa-mir-16-2, hsa-mir-17, hsa-mir-181a-1, hsa-mir-181a-2, hsa-mir-181b-1, hsa-mir-181b-2, hsa-mir-181c, hsa-mir-181d, hsa-mir-182, hsa-mir-1827, hsa-mir-183, hsa-mir-185, hsa-mir-186, hsa-mir-187, hsa-mir-188, hsa-mir-18a, hsa-mir-18b, hsa-mir-1909, hsa-mir-190a, hsa-mir-190b,
hsa-mir-191, hsa-mir-1915, hsa-mir-192, hsa-mir-193a, hsa-mir-193b, hsa-mir-194-1, hsa-mir-194-2, hsa-mir-195, hsa-mir-196a-1, hsa-mir-196a-2, hsa-mir-196b, hsa-mir-197, hsa-mir-1972-1, hsa-mir-198, hsa-mir-199a-1, hsa-mir-199a-2, hsa-mir-199b, hsa-mir-19a, hsa-mir-19b-1, hsa-mir-19b-2, hsa-mir-200a, hsa-mir-200b, hsa-mir-200c, hsa-mir-202, hsa-mir-203a,
hsa-mir-204, hsa-mir-205, hsa-mir-208a, hsa-mir-208b, hsa-mir-20a, hsa-mir-20b, hsa-mir-21, hsa-mir-210, hsa-mir-211, hsa-mir-2110, hsa-mir-212, hsa-mir-214, hsa-mir-215, hsa-mir-216a, hsa-mir-216b, hsa-mir-217, hsa-mir-218-1, hsa-mir-218-2, hsa-mir-22, hsa-mir-221, hsa-mir-222, hsa-mir-223, hsa-mir-224, hsa-mir-2355, hsa-mir-23a,
hsa-mir-23b, hsa-mir-24-1, hsa-mir-24-2, hsa-mir-25, hsa-mir-26a-1, hsa-mir-26a-2, hsa-mir-26b, hsa-mir-27a, hsa-mir-27b, hsa-mir-28, hsa-mir-2861, hsa-mir-296, hsa-mir-297, hsa-mir-298, hsa-mir-299, hsa-mir-29a, hsa-mir-29b-1, hsa-mir-29b-2, hsa-mir-29c, hsa-mir-300, hsa-mir-301a, hsa-mir-301b, hsa-mir-302a, hsa-mir-302b, hsa-mir-302c,
hsa-mir-302d, hsa-mir-302e, hsa-mir-302f, hsa-mir-30a, hsa-mir-30b, hsa-mir-30c-1, hsa-mir-30c-2, hsa-mir-30d, hsa-mir-30e, hsa-mir-31, hsa-mir-3130-1, hsa-mir-3130-2, hsa-mir-3148, hsa-mir-3151, hsa-mir-3163, hsa-mir-3179-1, hsa-mir-3179-2, hsa-mir-3179-3, hsa-mir-3186, hsa-mir-3196, hsa-mir-32, hsa-mir-320a, hsa-mir-320b-1, hsa-mir-320b-2, hsa-mir-320c-1,
hsa-mir-320c-2, hsa-mir-320d-1, hsa-mir-320d-2, hsa-mir-320e, hsa-mir-323a, hsa-mir-323b, hsa-mir-324, hsa-mir-325, hsa-mir-326, hsa-mir-328, hsa-mir-329-1, hsa-mir-329-2, hsa-mir-330, hsa-mir-331, hsa-mir-335, hsa-mir-337, hsa-mir-338, hsa-mir-339, hsa-mir-33a, hsa-mir-33b, hsa-mir-340, hsa-mir-342, hsa-mir-345, hsa-mir-346, hsa-mir-34a,
hsa-mir-34b, hsa-mir-34c, hsa-mir-361, hsa-mir-362, hsa-mir-363, hsa-mir-365a, hsa-mir-365b, hsa-mir-367, hsa-mir-369, hsa-mir-370, hsa-mir-371a, hsa-mir-372, hsa-mir-373, hsa-mir-374a, hsa-mir-374b, hsa-mir-375, hsa-mir-376a-1, hsa-mir-376a-2, hsa-mir-376b, hsa-mir-376c, hsa-mir-377, hsa-mir-378a, hsa-mir-378b, hsa-mir-378c, hsa-mir-378d-1,
hsa-mir-378d-2, hsa-mir-378e, hsa-mir-378f, hsa-mir-378g, hsa-mir-378h, hsa-mir-378i, hsa-mir-379, hsa-mir-381, hsa-mir-382, hsa-mir-383, hsa-mir-384, hsa-mir-3940, hsa-mir-409, hsa-mir-410, hsa-mir-411, hsa-mir-421, hsa-mir-422a, hsa-mir-423, hsa-mir-424, hsa-mir-425, hsa-mir-4257, hsa-mir-429, hsa-mir-4306, hsa-mir-431, hsa-mir-432,
hsa-mir-433, hsa-mir-448, hsa-mir-449a, hsa-mir-449b, hsa-mir-449c, hsa-mir-450a-1, hsa-mir-450a-2, hsa-mir-450b, hsa-mir-451a, hsa-mir-451b, hsa-mir-452, hsa-mir-454, hsa-mir-455, hsa-mir-483, hsa-mir-484, hsa-mir-485, hsa-mir-486-1, hsa-mir-487a, hsa-mir-487b, hsa-mir-488, hsa-mir-489, hsa-mir-490, hsa-mir-491, hsa-mir-492, hsa-mir-493,
hsa-mir-494, hsa-mir-495, hsa-mir-497, hsa-mir-498, hsa-mir-499a, hsa-mir-499b, hsa-mir-500a, hsa-mir-500b, hsa-mir-501, hsa-mir-502, hsa-mir-503, hsa-mir-504, hsa-mir-505, hsa-mir-506, hsa-mir-507, hsa-mir-508, hsa-mir-509-1, hsa-mir-509-2, hsa-mir-509-3, hsa-mir-510, hsa-mir-511, hsa-mir-512-1, hsa-mir-512-2, hsa-mir-513a-1, hsa-mir-513a-2,
hsa-mir-513b, hsa-mir-513c, hsa-mir-514a-1, hsa-mir-514a-2, hsa-mir-514a-3, hsa-mir-515-1, hsa-mir-515-2, hsa-mir-516a-1, hsa-mir-516a-2, hsa-mir-516b-1, hsa-mir-516b-2, hsa-mir-517a, hsa-mir-517c, hsa-mir-518a-1, hsa-mir-518a-2, hsa-mir-518b, hsa-mir-518c, hsa-mir-518e, hsa-mir-518f, hsa-mir-519a-1, hsa-mir-519a-2, hsa-mir-519b, hsa-mir-519c, hsa-mir-519d, hsa-mir-519e,
hsa-mir-520a, hsa-mir-520b, hsa-mir-520c, hsa-mir-520d, hsa-mir-520e, hsa-mir-520f, hsa-mir-520g, hsa-mir-520h, hsa-mir-521-1, hsa-mir-521-2, hsa-mir-522, hsa-mir-523, hsa-mir-524, hsa-mir-525, hsa-mir-526a-1, hsa-mir-526a-2, hsa-mir-526b, hsa-mir-527, hsa-mir-532, hsa-mir-539, hsa-mir-542, hsa-mir-544a, hsa-mir-544b, hsa-mir-545, hsa-mir-548a-1,
hsa-mir-548a-2, hsa-mir-548a-3, hsa-mir-548b, hsa-mir-548c, hsa-mir-548d-1, hsa-mir-548d-2, hsa-mir-550a-1, hsa-mir-550a-2, hsa-mir-550a-3, hsa-mir-550b-1, hsa-mir-550b-2, hsa-mir-551a, hsa-mir-552, hsa-mir-557, hsa-mir-561, hsa-mir-564, hsa-mir-567, hsa-mir-569, hsa-mir-570, hsa-mir-571, hsa-mir-572, hsa-mir-574, hsa-mir-575, hsa-mir-577, hsa-mir-582,
hsa-mir-583, hsa-mir-584, hsa-mir-589, hsa-mir-590, hsa-mir-591, hsa-mir-592, hsa-mir-593, hsa-mir-595, hsa-mir-596, hsa-mir-598, hsa-mir-599, hsa-mir-600, hsa-mir-601, hsa-mir-602, hsa-mir-603, hsa-mir-605, hsa-mir-608, hsa-mir-610, hsa-mir-611, hsa-mir-612, hsa-mir-614, hsa-mir-615, hsa-mir-616, hsa-mir-617, hsa-mir-619,
hsa-mir-621, hsa-mir-622, hsa-mir-624, hsa-mir-625, hsa-mir-627, hsa-mir-628, hsa-mir-629, hsa-mir-630, hsa-mir-632, hsa-mir-633, hsa-mir-635, hsa-mir-636, hsa-mir-637, hsa-mir-638, hsa-mir-640, hsa-mir-641, hsa-mir-642a, hsa-mir-642b, hsa-mir-646, hsa-mir-647, hsa-mir-648, hsa-mir-650, hsa-mir-652, hsa-mir-654, hsa-mir-655,
hsa-mir-657, hsa-mir-658, hsa-mir-659, hsa-mir-660, hsa-mir-661, hsa-mir-662, hsa-mir-663a, hsa-mir-663b, hsa-mir-664a, hsa-mir-668, hsa-mir-671, hsa-mir-675, hsa-mir-7-1, hsa-mir-7-2, hsa-mir-7-3, hsa-mir-708, hsa-mir-711, hsa-mir-718, hsa-mir-744, hsa-mir-758, hsa-mir-760, hsa-mir-765, hsa-mir-766, hsa-mir-767, hsa-mir-769,
hsa-mir-873, hsa-mir-874, hsa-mir-885, hsa-mir-9-1, hsa-mir-9-2, hsa-mir-9-3, hsa-mir-922, hsa-mir-92a-1, hsa-mir-92a-2, hsa-mir-92b, hsa-mir-93, hsa-mir-933, hsa-mir-935, hsa-mir-938, hsa-mir-941-1, hsa-mir-941-3, hsa-mir-941-4, hsa-mir-942, hsa-mir-944, hsa-mir-95, hsa-mir-96, hsa-mir-98, hsa-mir-99a, hsa-mir-99b
